# D-serine

Organism: Homo sapiens
Source: DSigDB
Evidence: ChEMBL activity

Targets (1):
- EHMT2 (euchromatic histone lysine methyltransferase 2): Potency 11917.3 nM
